# Golgi inheritance

Organism: Homo sapiens
Source: Gene Ontology annotations
Aspect: biological process
Evidence codes: IEA electronic annotation; TAS traceable author statement

The partitioning of Golgi apparatus between daughter cells at cell division.

Genes annotated directly (2):
- MAP2K1 (mitogen-activated protein kinase kinase 1): involved in, IEA
- PLK1 (polo like kinase 1): involved in, TAS

Further genes annotated to more specific terms (10):
GOLGA2, YWHAZ, VCPIP1, PDCD10, STK25, CDK1, VPS13B, STX5, VRK1, PLK3

Identifier: GO:0048313
Synonyms: Golgi apparatus inheritance; Golgi division; Golgi partitioning
Parent terms: is a Golgi organization; is a organelle inheritance
Child terms with annotated genes: Golgi disassembly (5); Golgi reassembly (5)
